TG(16:0/20:4(5Z,8Z,11Z,14Z)/20:2n6)
Homo sapiens, Harmonizome dataset HMDB Metabolites of Enzymes

Link: http://www.hmdb.ca/metabolites/HMDB44376
Set type: metabolite
Association: protein-metabolite associations by manual literature curation
Measurement: association by literature curation

Genes (34):
- APOA5 (apolipoprotein A5)
- PNPLA3 (patatin like domain 3, 1-acylglycerol-3-phosphate O-acyltransferase)
- MOGAT3 (monoacylglycerol O-acyltransferase 3)
- CES1 (carboxylesterase 1)
- LIPA (lipase A, lysosomal acid type)
- CETP (cholesteryl ester transfer protein)
- LIPE (lipase E, hormone sensitive type)
- PNLIPRP2 (pancreatic lipase related protein 2 (gene/pseudogene))
- LIPC (lipase C, hepatic type)
- LIPF (lipase F, gastric type)
- APOC3 (apolipoprotein C3)
- CPT1A (carnitine palmitoyltransferase 1A)
- APOA1 (apolipoprotein A1)
- PNLIPRP1 (pancreatic lipase related protein 1)
- APOE (apolipoprotein E)
- PLB1 (phospholipase B1)
- PNLIP (pancreatic lipase)
- CEL (carboxyl ester lipase)
- CD36 (CD36 molecule (CD36 blood group))
- MOGAT1 (monoacylglycerol O-acyltransferase 1)
- APOA4 (apolipoprotein A4)
- MTTP (microsomal triglyceride transfer protein)
- DGAT2 (diacylglycerol O-acyltransferase 2)
- LIPG (lipase G, endothelial type)
- PNPLA4 (patatin like domain 4, phospholipase and triacylglycerol lipase)
- MGLL (monoglyceride lipase)
- CPT2 (carnitine palmitoyltransferase 2)
- CPT1B (carnitine palmitoyltransferase 1B)
- APOB (apolipoprotein B)
- P4HB (prolyl 4-hydroxylase subunit beta)
- LPL (lipoprotein lipase)
- SLC27A1 (solute carrier family 27 member 1)
- MOGAT2 (monoacylglycerol O-acyltransferase 2)
- DGAT1 (diacylglycerol O-acyltransferase 1)
